Organism: Candida albicans SC5314
Source: Gene Ontology annotations
Aspect: biological process
Evidence codes: IEA electronic annotation

Genes annotated directly (1):
- CDC28 (cyclin-dependent serine/threonine-protein kinase): acts upstream of or within, IEA

GO term: response to mitotic DNA integrity checkpoint signaling
A process that occurs in response to signals generated as a result of mitotic DNA integrity checkpoint signaling.
Identifier: GO:1990820
Synonyms: response to signal involved in mitotic DNA integrity checkpoint
Parent terms: is a response to DNA integrity checkpoint signaling; is a response to mitotic cell cycle checkpoint signaling
